Transcription factor: ZNF609 (zinc finger protein 609)
Species: Homo sapiens
Database: ChEA3 tissue library, breast
Content: genes co-expressed with the factor in samples of this tissue

Co-expressed genes (300):
CREBBP, SRCAP, SPEN, BPTF, PRRC2C, MED12, GOLGB1, KMT2D, ASH1L, TNRC18, R3HDM2, ZNF592, KAT6B, RREB1, KMT2A, ATN1, CHD2, ZNF142, TNRC6C, MTCL2, CICP14, PHF12, SEC16A, ZC3H13, PRRC2B,
BOD1L1, PRR12, AKAP9, SPDYE3, ANKRD17, NUMA1, ARID1A, ANKHD1, BAZ2B, NCOR2, PRR36, CHD4, GCC2, MRTFB, PCLO, PKD1P6, CHD7, MGRN1, GPATCH8, KMT2B, SRRM2, SAMD4B, SPDYE16, ANKHD1-EIF4EBP3, CABIN1,
PPP1R10, ZNF646, PDPK2P, INTS1, GOLGA4, RAI1, YLPM1, RPRD2, ZNF710, PPIL2, ANKRD11, BDP1, MAU2, PRDM2, SPDYE10, EHMT1, NCOR1, HERC1, ATXN7L1, ZNF236, EP300, KMT2E, RERE, PROB1, SIPA1L3,
SPDYE5, AC023283.1, SCAPER, SETD5, ATXN2, NPIPB3, ZC3H3, SYNE2, NIPBL, RNF31, CRTC3, SMARCC2, ADGRL1, INO80, WNK1, PBX1, TSC2, SPDYE1, PHF8, NFIC, POTEI, PRR14L, ARFGAP1, SNAPC4, ARFGEF3,
EP400, ATP13A1, INTS3, MT-ND5, HIVEP1, BRD10, HCFC1, TRIP11, HID1, RP11-162G10.1, TTC3P1, SYMPK, HECTD4, PCNX3, ARID1B, PARP6, UBN2, PRRC2A, VPS13D, PHIP, RP11-274B21.2, TUBGCP6, GBF1, MROH1, LRRFIP1P1,
SLC26A1, POGZ, SMG1, ZFP41, ZNF292, GRAMD1A, UTP14C, NCKAP5, SETD1B, HTT, NUP214, ZNF827, ZNF213, ZMIZ1, UBN1, NCOA6, LATS1, TULP4, SMARCA4, ZFHX2, KANSL1, OR7E128P, TRRAP, RP11-124L9.2, RNF216,
CUL9, AC005077.14, NPIPA7, NPIPB4, ATRX, CNKSR1, INPPL1, RP11-1212A22.1, KIAA0319L, TNK2, EHMT2, CIC, CLIP1, SIN3A, MAML1, ZNF687, HERC2, MLLT6, SPECC1L, BRD4, SHANK2, TTC3, ARID4B, BICRA, ARHGAP32,
PI4KA, RTEL1-TNFRSF6B, ANKRD26, RP11-1023L17.1, SCAF11, CELSR1, GGA1, PROSER3, PKD1, CEP170B, CAPN15, HUWE1, SPG11, ANKS1A, PTPN23, MLXIP, FAM157A, CNNM3, STAG3L3, NBPF19, TUBG1P, CAMSAP3, MAN2C1, AGAP5, GATAD2B,
KATNIP, IQCE, DIP2A, PTPRF, ZBTB7B, SPPL2B, ATXN2L, PKD1P1, AL049829.1, DOCK6, ASB16, ARHGEF11, CASZ1, MAPK8IP3, SRMS, RP11-384K6.6, ZNF618, NSD1, SETD2, HELZ, IDUA, BRF1, GIGYF2, TMEM63A, RBBP8NL,
MMP25, PHRF1, SLC9A1, FOXP4, PCNT, RHPN1, SIX5, RP11-514P8.6, HIP1, PHF21A, ARHGAP35, CAMTA2, SLTM, TLE2, PLEKHA6, PATJ, PLXNB1, GOLGA2P7, FBXL14, SPECC1L-ADORA2A, TAF1C, RP11-1264N5.1, ACVR1B, LARP1, SRRM1,
ACAP3, NANOGP5, SZT2, ARHGEF34P, NKTR, MAST2, KMT2C, PAK4, DVL3, DCAF5, TP53I11, ITSN2, SH3GL1P3, MARF1, KIAA1217, CTC-471F3.5, RPS20P33, RP11-274B21.3, HDAC10, RP5-867C24.1, PLXNA3, LAMA5, ZC3H4, AC138969.4, TET3,
POM121C, RP11-484D2.3, SFSWAP, AC026348.1, NBEAL2, ZNF652, LTBP3, PIP5K1C, FBRSL1, ARHGAP8, USP36, ATF7, NCKAP5L, KDM3B, USP42, POM121, PPP1R12B, LRRC37A2, UNK, RP11-616K22.1, BRD1, SBK1, RP11-1277A3.2, CLK3, RP11-291L22.9
